Relations of Homo sapiens DNAJB7 in curated interaction databases, through Pathway Commons

DNAJB7 interacts with ACP1 (BioGRID) [PMID 33957083]; AHCYL1 (BioGRID) [PMID 33957083]; APP (BioGRID) [PMID 21244100]; ASPM (BioGRID) [PMID 33957083, 33961781]; BAG2 (BioGRID) [PMID 33957083]; BAG5 (BioGRID) [PMID 33957083]; CMAS (BioGRID) [PMID 33957083]; DLG5 (BioGRID) [PMID 33957083]; DNAJB1 (BioGRID) [PMID 33957083]; DNAJC7 (BioGRID) [PMID 33957083]; FKBP8 (BioGRID) [PMID 33957083]; GRPEL1 (BioGRID) [PMID 33957083]; HNRNPM (BioGRID) [PMID 33957083]; HSPA1A (BioGRID) [PMID 21231916]; HSPA1B (BioGRID) [PMID 21231916]; HSPA6 (BioGRID) [PMID 21231916]; HSPA7 (BioGRID) [PMID 21231916]; IPO7 (BioGRID) [PMID 33957083]; IPO8 (BioGRID) [PMID 33957083]; L3MBTL2 (BioGRID) [PMID 33957083]; MYCBP2 (BioGRID) [PMID 33957083]; NAP1L4 (BioGRID) [PMID 33957083]; NME7 (BioGRID) [PMID 33961781]; NUPR1 (BioGRID) [PMID 32780723]; OTUB1 (BioGRID) [PMID 33957083].
DNAJB7 interacts with PBDC1 (BioGRID) [PMID 33957083]; PPP2R5D (BioGRID) [PMID 33961781]; PYM1 (BioGRID) [PMID 33957083]; RPL18 (BioGRID) [PMID 33957083]; RPL26 (BioGRID) [PMID 33957083]; RPL4 (BioGRID) [PMID 33957083]; RPL7A (BioGRID) [PMID 33957083]; RPLP0 (BioGRID) [PMID 33957083]; SEC22B (BioGRID) [PMID 33957083]; SLFN11 (BioGRID) [PMID 33536335]; SRPK2 (IntAct) [PMID 23602568].